# GO0035284 brain segmentation

Organism: Mus musculus
Source: miEAA, miRWalk GO mature

microRNAs (1):
mmu-miR-3960
